Gene list: ZBTB1
Species: Homo sapiens
Database: Enrichr library Enrichr Submissions TF-Gene Coocurrence
Set type: genes that most often occur with a transcription factor in gene lists submitted by users
Resource: http://amp.pharm.mssm.edu/Enrichr

Genes (299):
PDCD4, NR4A3, CHD9, KDM7A, SYNE2, NFE2L2, PNRC1, ARID4B, CHD7, SLC20A1, EEA1, NFKBIA, FN1, HES1, ACSL3, ERBIN, NRP1, RHOB, HSP90AA1, ADAMTS1, IRF2BP2, SP3, HHAT, IRS1, PIM1,
FKBP5, ID2, EGR2, LUC7L3, RANBP2, NUFIP2, DUSP1, CXCR4, SLC4A7, BCL2, NFIL3, NR4A2, CCND1, NFAT5, STAT1, JUNB, PRDM1, EFNA2, MALAT1, WNK1, ITGAV, NRIP1, ERRFI1, VPS13C, DDIT4,
KITLG, CDKN1A, PTP4A3, ATF3, FAM107B, ZEB2, MCL1, FEM1C, ATAD2, KDM3A, HIVEP1, JUN, ETS1, SOX4, IL6ST, SLC2A1, SMC4, DUSP5, B3GNT2, GLS, P4HA1, DNAJA1, SLC38A2, SENP6, BMPR2,
KLF6, CCNG2, LPP, COLEC11, ZNF148, EIF5, KLF4, TSC22D3, PXDN, FOXO1, JAK2, ZFHX3, NR4A1, RHOQ, ZMYND8, PJA2, HSPH1, POLR1G, JAK1, AHNAK, LRIG1, HNRNPU, ATP2B1, ID1, VCAN,
ZFP36, BAZ1A, PKN1, PNISR, KTN1, HIVEP2, NAMPT, SMARCA5, IER2, CPEB2, BBX, PFKFB3, XPO1, CTDSP2, ID3, ARHGAP5, PRKCSH, ATXN1, ARID4A, EGR1, DUSP6, HOOK2, DUSP10, SYNCRIP, TOP2B,
TOB1, CHD6, BNIP3L, WSB1, PDE4DIP, SMAD7, BACH1, CRIM1, MRTFA, TXNIP, ZMYM2, ZFP36L1, PHIP, KLHL24, IER3, ENC1, MEF2C, PDPK1, GPI, NFIB, LYST, OSBPL8, AURKB, DNAJB4, CEBPD,
HERPUD1, OGT, TCF4, NAP1L1, SLC2A3, TFRC, THBS1, BCLAF1, POLR1B, ZNF292, JMJD1C, SERPINB8, SKIL, NR2F2, CHD1, SMAD3, STK17B, BHLHE40, NLRP6, DMTF1, MLF2, SCAF11, VIM, CREBRF, CEP350,
SMCHD1, PHLDA1, SRCAP, ZFP36L2, CREB1, TNFAIP3, MBNL1, PER1, ELL2, CITED2, NFKBIZ, RORA, PCF11, TET2, TRPS1, RBPJ, PCM1, PDE4B, IRF1, LMNA, HOOK1, BTG1, RBM39, HMGCS1, ITM2C,
TCF7L2, FOS, STAG2, IVNS1ABP, CCNL1, JAG1, BIRC3, JUND, MAP4K5, PTPN12, SFPQ, ANKRD12, MAFF, MXI1, PRP4K, MYC, AZIN1, PMEPA1, ARHGAP12, KMT2E, DDR2, CPEB4, RAB8B, ANXA1, UTRN,
TOP1, SLC25A36, FOSB, PPP1R12A, PIGU, HBP1, DUSP4, AKAP13, FOSL2, ADD3, IER5, BRWD1, CFLAR, PRNP, BAZ2B, ARID5B, CELSR1, REL, ETS2, NDRG1, DLC1, LDLR, HECA, ARRDC3, TRIB1,
TIPARP, BCL6, RICTOR, INSIG1, NFKB1, ATRX, ARID2, SGK1, SMIM29, RGS2, TRIM8, CBFB, PIK3R1, RUNX1, TGIF1, FNDC3B, IRS2, TPM1, DDX5, NIPBL, NR3C1, VEGFA, KLF9, LCOR, ROCK1,
BTG2, FOXO3, NFIA, NCOA3, TBL1XR1, NEDD9, MAP3K8, TSC22D2, CD44, HIF1A, ZEB1, LRRFIP1, SOCS2, KLF10, ELF2, TRAF3, GADD45B, ABCA1, NR1D2, BPTF, DPYSL2, KLF3, ACTN1, MGA
